Set: PMC5949367-Table_1.DOCX-0-RARA_RARA
Species: Homo sapiens
Database: Harmonizome dataset Rummagene Transcription Factor Associations 2026
Study: PMC5949367
Set type: transcription factor
Association: gene-transcription factor associations from automated text-mining of biomedical literature
Measurement: association by text-mining

Genes (102):
RICTOR SSX4 SRSF3 RHOH RNF168 SS18 SPECC1 SMARCA5 SMARCE1 SETD2 SIRT5 SFPQ STAT3 SMAD4 RUNX1T1 SEPTIN5 SRC SRSF2 RBBP7 RIF1 SEPTIN6 SRGAP3 RECQL5 RECQL4 SET
SF3B2 SS18L1 RFC5 SMARCB1 RB1 SMO SMG5 REV3L SDHA SPEN SETDB1 RPA4 RNASEH1 SMC6 SDHC SH3GL1 RPN1 SLC25A39 SSX2 RNASEH2A SIRT1 SARDH RMND5A RMI2 SRD5A2
RPA3 RFC1 RNASEH2B RDM1 STK11 RMI1 RBX1 SSX1 RPA1 SNX29 SMARCA4 RHBDF2 SMG7 RFC2 RET REL ROS1 SF3B1 RBBP8 RUNX1 RECQL RFC3 SBDS SDHAF2 SDHB
RRM1 SLC45A3 RNF8 SMUG1 SEPTIN9 RFC4 RBBP4 SMG6 SSBP1 REV1 SMAD2 RNASEL RPTOR SPRED1 SOCS1 RBM15 SHPRH SMAD3 RNASEH2C SOX2 STIL SDHD RPA2 RPL22 SLX4
SLX1B SLX1A
